# cortical microtubule cytoskeleton

Organism: Gallus gallus
Source: Gene Ontology annotations
Aspect: cellular component
Evidence codes: IEA electronic annotation; ISS sequence or structural similarity

The portion of the microtubule cytoskeleton that lies just beneath the plasma membrane.

Genes annotated directly (1):
- MAPRE1 (microtubule associated protein RP/EB family member 1): located in, ISS; IEA

Further genes annotated to more specific terms (1):
- NUMA1 (nuclear mitotic apparatus protein 1)

Identifier: GO:0030981
Parent terms: is a cortical cytoskeleton; part of microtubule cytoskeleton
Child terms with annotated genes: cortical microtubule (1)
